Relations of Homo sapiens PPL in curated interaction databases, through Pathway Commons

PPL interacts with ACAD9 (IntAct/BioGRID) [PMID 28514442, 33961781]; ACTR5 (IntAct/BioGRID) [PMID 32296183]; AGPAT1 (BioGRID) [PMID 33961781]; AHCY (IntAct) [PMID 28877994]; AHCYL1 (IntAct/BioGRID) [PMID 25416956]; AHNAK (BioGRID) [PMID 33961781]; AKT1 (IntAct/BioGRID/HPRD) [PMID 12176997, 12244133, 18230642, 18624398]; ALAS1 (IntAct/BioGRID) [PMID 25416956, 32296183]; ANLN (BioGRID) [PMID 31586073]; ANXA9 (IntAct/BioGRID) [PMID 22841549, 33961781]; BBOX1 (BioGRID) [PMID 33961781]; BDKRB2 (IntAct) [PMID 24211782]; BIN1 (IntAct) [PMID 31413325]; BMI1 (IntAct) [PMID 34316702]; BPHL (BioGRID) [PMID 33961781]; BTN1A1 (IntAct) [PMID 25637025]; BTN3A1 (IntAct) [PMID 25637025]; C18orf21 (BioGRID) [PMID 33961781]; C1orf35 (BioGRID) [PMID 33961781]; C6orf141 (IntAct/BioGRID) [PMID 32296183]; CASP6 (HPRD) [PMID 15654952]; CBL (BioGRID) [PMID 36470425]; CCNYL1 (IntAct/BioGRID) [PMID 28514442, 33961781]; CCR1 (BioGRID) [PMID 33961781]; CDH1 (BioGRID) [PMID 25468996].
PPL interacts with CDK15 (IntAct/BioGRID) [PMID 28514442, 33961781]; CEP57L1 (IntAct/BioGRID) [PMID 25416956]; CFTR (IntAct) [PMID 26618866]; CLMN (BioGRID) [PMID 33961781]; CNOT10 (BioGRID) [PMID 35831314]; COASY (BioGRID) [PMID 35831314]; COL17A1 (BioGRID/HPRD) [PMID 9521878]; CORO1C (BioGRID) [PMID 33961781]; CREB3 (HPRD) [PMID 12853457]; CTTN (IntAct) [PMID 28877994]; CUL1 (IntAct/BioGRID) [PMID 21145461]; CUL5 (BioGRID) [PMID 35831314]; DCAF10 (BioGRID) [PMID 37689310]; DCAF11 (BioGRID) [PMID 37689310]; DCAF13 (BioGRID) [PMID 37689310]; DCAF17 (BioGRID) [PMID 37689310]; DDX19B (IntAct/BioGRID) [PMID 26186194, 28514442]; DES (IntAct/BioGRID) [PMID 32296183]; DPPA4 (BioGRID) [PMID 33961781]; DROSHA (BioGRID) [PMID 26344197]; DYRK1A (BioGRID) [PMID 30979931]; EBF2 (BioGRID) [PMID 33961781]; ECI2 (BioGRID) [PMID 33961781]; ESR2 (BioGRID) [PMID 29509190]; EVPL (BioGRID/HPRD) [PMID 9412476, 12432088].
PPL interacts with EZR (BioGRID) [PMID 14625392]; FAM167A (BioGRID) [PMID 33961781]; FAM227B (BioGRID) [PMID 33961781]; FANCD2 (BioGRID) [PMID 31180492]; FCF1 (IntAct/BioGRID) [PMID 28514442, 33961781]; FNDC1 (BioGRID) [PMID 33961781]; FNDC5 (BioGRID) [PMID 33961781]; FOSL1 (BioGRID) [PMID 33961781]; FRMD1 (IntAct/BioGRID) [PMID 28514442, 33961781]; FTH1 (IntAct/BioGRID) [PMID 28514442, 33961781]; FYCO1 (IntAct/BioGRID) [PMID 26496610]; G6PD (BioGRID) [PMID 35831314]; GOT1 (BioGRID) [PMID 33961781]; GUCY1A1 (BioGRID) [PMID 33961781]; HARS1 (BioGRID) [PMID 35831314]; HCN1 (BioGRID) [PMID 33961781]; HECTD3 (IntAct/BioGRID) [PMID 32296183]; HERC2 (BioGRID) [PMID 33961781]; HNRNPA1 (BioGRID) [PMID 25324306]; HNRNPM (IntAct/BioGRID) [PMID 30021884]; HSF2 (BioGRID) [PMID 33961781]; HSPA1A (BioGRID) [PMID 32687490]; HSPA1B (BioGRID) [PMID 32687490]; HSPA7 (BioGRID) [PMID 32687490]; HTT (IntAct) [PMID 17500595, 32814053].
PPL interacts with IKZF1 (IntAct/BioGRID) [PMID 32296183]; INTS14 (IntAct/BioGRID) [PMID 26496610]; ITPR2 (BioGRID) [PMID 33961781]; ITPR3 (BioGRID) [PMID 33961781]; ITPRID2 (BioGRID) [PMID 33961781]; ITSN1 (BioGRID) [PMID 22558309]; KAZN (BioGRID) [PMID 15337775]; KCTD21 (IntAct/BioGRID) [PMID 32296183]; KIF20A (BioGRID) [PMID 31586073]; KIR3DS1 (IntAct/BioGRID) [PMID 26186194, 28514442, 33961781]; KLHL11 (BioGRID) [PMID 33961781]; KNSTRN (IntAct/BioGRID) [PMID 32296183]; KRT25 (IntAct/BioGRID) [PMID 32296183]; KRT39 (IntAct/BioGRID) [PMID 32296183]; KRT8 (IntAct/BioGRID) [PMID 12366696, 22841549]; LETM1 (IntAct/BioGRID) [PMID 30021884]; LOXL2 (BioGRID) [PMID 31409639]; MAP7D1 (BioGRID) [PMID 33961781]; MBNL1 (BioGRID) [PMID 33961781]; MRPL28 (IntAct/BioGRID) [PMID 32296183]; MTUS1 (BioGRID) [PMID 33961781]; MYCN (BioGRID) [PMID 35013218]; NAPA (IntAct) [PMID 28877994]; NAPG (IntAct) [PMID 28877994]; NEURL4 (BioGRID) [PMID 33961781].
PPL interacts with NHLRC2 (BioGRID) [PMID 31594818]; NKAIN3 (BioGRID) [PMID 33961781]; OPRM1 (HPRD) [PMID 12810704]; OR2A4 (BioGRID) [PMID 33961781]; P2RX6 (BioGRID) [PMID 33961781]; P4HA2 (BioGRID) [PMID 26344197]; PBX4 (IntAct/BioGRID) [PMID 32296183]; PDE4DIP (IntAct/BioGRID) [PMID 28514442, 33961781]; PHF11 (BioGRID) [PMID 33961781]; PHGDH (IntAct) [PMID 28877994]; PICK1 (IntAct/BioGRID) [PMID 32296183]; PIGT (BioGRID) [PMID 33961781]; PINK1 (BioGRID) [PMID 33961781]; PLEKHA4 (BioGRID) [PMID 31091453]; PLEKHA7 (IntAct/BioGRID) [PMID 28877994, 32296183]; POF1B (IntAct/BioGRID) [PMID 32296183]; PPHLN1 (BioGRID) [PMID 12853457]; PPP2R2B (BioGRID) [PMID 33961781]; PRKD1 (IntAct/BioGRID) [PMID 31980649]; PRXL2A (BioGRID) [PMID 33961781]; PSMA1 (BioGRID) [PMID 26344197]; PSMA5 (BioGRID) [PMID 26344197]; PSMB4 (BioGRID) [PMID 26344197]; PSMB6 (BioGRID) [PMID 26344197]; PTDSS1 (BioGRID) [PMID 33961781].
PPL interacts with PTEN (BioGRID) [PMID 26561776]; PTPRT (HPRD) [PMID 15337775]; RAB3IP (IntAct/BioGRID) [PMID 25416956, 32296183]; RALBP1 (IntAct/BioGRID) [PMID 25416956, 31980649]; RBBP7 (BioGRID) [PMID 37689310]; RBM24 (IntAct/BioGRID) [PMID 26186194, 28514442, 33961781]; RBM4 (IntAct/BioGRID) [PMID 26496610]; RIPPLY3 (BioGRID) [PMID 33961781]; RNF115 (BioGRID) [PMID 33961781]; RNF43 (BioGRID) [PMID 35676246]; RPN1 (IntAct) [PMID 28877994]; RPRD1B (IntAct) [PMID 28877994]; RPSA (IntAct) [PMID 28877994]; RRBP1 (IntAct) [PMID 28877994]; RSPRY1 (IntAct) [PMID 28877994]; SAFB (IntAct) [PMID 28877994]; SARAF (BioGRID) [PMID 33961781]; SDC4 (IntAct) [PMID 28877994]; SEC13 (IntAct) [PMID 28877994]; SEC23A (IntAct) [PMID 28877994]; SEC23B (IntAct) [PMID 28877994]; SEC24C (IntAct) [PMID 28877994]; SEC31A (BioGRID) [PMID 35831314]; SEH1L (IntAct) [PMID 28877994]; SEMA7A (IntAct) [PMID 28877994].
PPL interacts with SEPHS1 (IntAct) [PMID 28877994]; SEPTIN2 (IntAct) [PMID 28877994]; SEPTIN7 (IntAct) [PMID 28877994]; SERPINH1 (IntAct) [PMID 28877994]; SET (IntAct) [PMID 28877994]; SETD1A (IntAct) [PMID 28877994]; SF1 (IntAct) [PMID 28877994]; SFPQ (IntAct) [PMID 28877994]; SGF29 (IntAct/BioGRID) [PMID 28877994, 33961781]; SGTA (IntAct) [PMID 28877994]; SH3GL1 (IntAct) [PMID 28877994]; SH3KBP1 (IntAct) [PMID 28877994]; SHKBP1 (IntAct) [PMID 28877994]; SIPA1L3 (IntAct) [PMID 28877994]; SKIL (IntAct/BioGRID/HPRD) [PMID 15231748]; SLBP (IntAct) [PMID 28877994]; SLC25A6 (BioGRID) [PMID 33961781]; SMN1 (IntAct) [PMID 28877994]; SMN2 (IntAct) [PMID 28877994]; SMTN (IntAct) [PMID 28877994]; SNRNP70 (IntAct) [PMID 28877994]; SNW1 (IntAct) [PMID 28877994]; SNX9 (IntAct) [PMID 28877994]; SORBS1 (IntAct) [PMID 28877994]; SORBS2 (IntAct) [PMID 28877994].
PPL interacts with SOX2 (BioGRID) [PMID 34732716]; SPINT1 (IntAct) [PMID 28877994]; SPRR1B (BioGRID) [PMID 33961781]; SPTAN1 (IntAct) [PMID 28877994]; SPTBN1 (IntAct) [PMID 28877994]; SQSTM1 (IntAct) [PMID 28877994]; SRC (IntAct) [PMID 28877994]; SRRM2 (IntAct) [PMID 28877994]; SRRT (IntAct/BioGRID) [PMID 28877994, 33961781]; SSBP2 (BioGRID) [PMID 33961781]; SSR1 (IntAct) [PMID 28877994]; SSUH2 (BioGRID) [PMID 33961781]; ST6GALNAC6 (BioGRID) [PMID 33961781]; STK11 (BioGRID) [PMID 33961781]; STOML2 (IntAct) [PMID 28877994]; STON2 (IntAct) [PMID 28877994]; STX17 (BioGRID) [PMID 33961781]; STYXL1 (BioGRID) [PMID 28675297]; SUSD3 (IntAct/BioGRID) [PMID 26186194, 28514442, 33961781]; SYNC (BioGRID) [PMID 33961781]; SYNPO (IntAct/BioGRID) [PMID 26496610]; TBC1D22B (IntAct/BioGRID) [PMID 28514442, 33961781]; TEFM (BioGRID) [PMID 33961781]; TIFAB (IntAct) [PMID 32101751]; TNFRSF19 (IntAct/BioGRID) [PMID 28514442].
PPL interacts with TNKS (BioGRID) [PMID 33961781]; TNKS2 (BioGRID) [PMID 33961781]; TRAF2 (IntAct/BioGRID) [PMID 25416956, 32296183]; TREX2 (BioGRID) [PMID 33961781]; TRIM23 (BioGRID) [PMID 35844135]; TRIM27 (IntAct/BioGRID) [PMID 25416956]; TSC22D4 (IntAct/BioGRID) [PMID 25416956]; UBC (BioGRID) [PMID 23314748]; UBR5 (BioGRID) [PMID 33961781]; UGT1A10 (IntAct/BioGRID) [PMID 26186194, 28514442, 33961781]; UPK1A (BioGRID) [PMID 33961781]; UPRT (IntAct/BioGRID) [PMID 32296183]; USP16 (BioGRID) [PMID 33961781]; USP7 (IntAct/BioGRID/HPRD) [PMID 16713569]; VIM (IntAct/BioGRID/HPRD) [PMID 12244133, 12366696, 25416956]; VIRMA (BioGRID) [PMID 29507755]; WDR5B (BioGRID) [PMID 37689310]; WDTC1 (BioGRID) [PMID 37689310]; WEE2-AS1 (BioGRID) [PMID 36123327]; WRAP73 (IntAct) [PMID 17353931]; ZBTB26 (IntAct/BioGRID) [PMID 32296183]; ZC3HC1 (BioGRID) [PMID 33961781]; ZNF165 (IntAct/BioGRID) [PMID 32296183]; ZNF213 (IntAct/BioGRID) [PMID 32296183]; ZNF263 (IntAct/BioGRID) [PMID 32296183].
PPL interacts with ZNF474 (IntAct/BioGRID) [PMID 32296183]; ZSCAN1 (IntAct/BioGRID) [PMID 25416956, 32296183]; ZSCAN16 (IntAct/BioGRID) [PMID 32296183]; ZSCAN20 (IntAct/BioGRID) [PMID 26186194, 28514442, 33961781].